Factor: CREB1 (cAMP responsive element binding protein 1) (part 7 of 10)
Species: Homo sapiens
Database: GTRD 20.06
Method: at least one ChIP-seq meta-cluster of the factor in the promoter, -1000 to +100 bp from the transcription start site

Bound genes, continued:
LINC01823, LINC01829, LINC01831, LINC01833, LINC01837, LINC01843, LINC01844, LINC01849, LINC01852, LINC01864, LINC01874, LINC01876, LINC01884, LINC01886, LINC01890, LINC01893, LINC01895, LINC01902, LINC01909, LINC01914, LINC01923, LINC01925, LINC01929, LINC01931, LINC01941,
LINC01944, LINC01953, LINC01956, LINC01960, LINC01962, LINC01963, LINC01964, LINC01968, LINC01970, LINC01972, LINC01973, LINC01978, LINC01979, LINC01981, LINC01982, LINC01986, LINC01990, LINC01992, LINC01993, LINC02002, LINC02008, LINC02014, LINC02015, LINC02018, LINC02022,
LINC02026, LINC02028, LINC02029, LINC02043, LINC02052, LINC02055, LINC02068, LINC02090, LINC02093, LINC02097, LINC02098, LINC02104, LINC02115, LINC02118, LINC02125, LINC02126, LINC02128, LINC02130, LINC02138, LINC02139, LINC02142, LINC02159, LINC02166, LINC02167, LINC02168,
LINC02172, LINC02173, LINC02174, LINC02175, LINC02181, LINC02193, LINC02202, LINC02210, LINC02210-CRHR1, LINC02218, LINC02223, LINC02226, LINC02235, LINC02236, LINC02239, LINC02243, LINC02245, LINC02247, LINC02253, LINC02256, LINC02257, LINC02259, LINC02263, LINC02265, LINC02268,
LINC02273, LINC02274, LINC02275, LINC02280, LINC02281, LINC02282, LINC02286, LINC02288, LINC02289, LINC02292, LINC02293, LINC02303, LINC02304, LINC02307, LINC02321, LINC02323, LINC02324, LINC02328, LINC02331, LINC02343, LINC02351, LINC02352, LINC02356, LINC02361, LINC02363,
LINC02366, LINC02369, LINC02371, LINC02372, LINC02377, LINC02380, LINC02387, LINC02391, LINC02392, LINC02408, LINC02410, LINC02412, LINC02418, LINC02423, LINC02426, LINC02443, LINC02445, LINC02453, LINC02454, LINC02458, LINC02465, LINC02473, LINC02475, LINC02480, LINC02482,
LINC02487, LINC02502, LINC02506, LINC02507, LINC02511, LINC02518, LINC02519, LINC02522, LINC02524, LINC02525, LINC02532, LINC02537, LINC02541, LINC02550, LINC02552, LINC02569, LINC02572, LINC02577, LINC02579, LINC02593, LINC02608, LINC02609, LINC02610, LINC02611, LINC02613,
LINC02614, LINC02615, LINC02620, LINC02633, LINC02642, LINC02643, LINC02652, LINC02684, LINC02688, LINC02691, LINC02693, LINC02709, LINC02712, LINC02716, LINC02722, LINC02724, LINC02730, LINC02731, LINC02733, LINC02739, LINC02747, LINC02749, LINC02752, LINC02753, LINC02756,
LINC02762, LINC02763, LINC02764, LINC02774, LINC02777, LINC02790, LINC02791, LINC02798, LINC02800, LINC02815, LINC02818, LINC02824, LINC02831, LINC02844, LINC02845, LINC02846, LINC02848, LINC02851, LINC02853, LINC02863, LINC02864, LINC02870, LINC02872, LINC02873, LINC02875,
LINC02880, LINC02882, LINC02889, LINC02891, LINC02897, LINC02898, LINC02899, LINC02901, LINC02908, LINC02909, LINC02912, LINC02914, LINC02944, LINC02945, LINC02950, LINC02955, LINC02958, LINC02963, LINC02965, LINC02971, LINC02980, LINC02981, LINC02982, LINC02983, LINC02985,
LINC02987, LINC02991, LINC03008, LINC03009, LINC03011, LINC03013, LINC03014, LINC03015, LINC03016, LINC03021, LINC03023, LINC03033, LINC03034, LINC03040, LINC03048, LINC03050, LINC03051, LINC03052, LINC03053, LINC03057, LINC03062, LINC03064, LINC03095, LINC03099, LINC03100,
LINC03107, LINC03109, LINC03125, LINC03126, LINC03129, LINC03133, LINC03143, LINC03146, LINC03152, LINC03227, LINC03235, LINC03236, LINGO1, LINGO1-AS1, LINGO1-AS2, LINS1, LIPA, LIPC, LIPE, LIPF, LIPG, LIPH, LIPK, LIPT1, LIPT2,
LIPT2-AS1, LITAF, LITAFD, LITATS1, LIX1, LIX1L, LIX1L-AS1, LKAAEAR1, LL0XNC01-250H12.3, LL22NC03-13G6.2, LLGL1, LLGL2, LLPH, LLPH-DT, LMAN1, LMAN1L, LMAN2, LMAN2L, LMBR1, LMBR1L, LMBRD1, LMBRD2, LMCD1, LMF1, LMF2,
LMLN, LMNA, LMNB1, LMNB1-DT, LMNB2, LMNTD1, LMNTD2, LMNTD2-AS1, LMO1, LMO2, LMO3, LMO4, LMO7, LMO7-AS1, LMOD1, LMTK1, LMTK2, LMTK3, LMX1B, LMX1B-DT, LNC-LBCS, LNC-RHL1, LNCATV, LNCBRM, LNCEGFL7OS,
LNCMB1, LNCOC1, LNCTAM34A, LNP1, LNPEP, LNPK, LNX1, LNX1-AS1, LNX1-AS2, LNX2, LOC100128059, LOC100128079, LOC100128093, LOC100128362, LOC100128548, LOC100128655, LOC100128770, LOC100128993, LOC100129434, LOC100129607, LOC100129616, LOC100130268, LOC100130357, LOC100130548, LOC100130587,
LOC100130602, LOC100130612, LOC100130801, LOC100131041, LOC100131496, LOC100132857, LOC100271832, LOC100287290, LOC100287792, LOC100287808, LOC100288001, LOC100288637, LOC100289230, LOC100289470, LOC100418888, LOC100419318, LOC100419553, LOC100419572, LOC100419624, LOC100419654, LOC100419692, LOC100419700, LOC100419928, LOC100420011, LOC100420027,
LOC100420347, LOC100420423, LOC100420658, LOC100420683, LOC100420746, LOC100420845, LOC100420864, LOC100421173, LOC100421201, LOC100421259, LOC100421273, LOC100421402, LOC100421465, LOC100421468, LOC100421513, LOC100421611, LOC100421622, LOC100421646, LOC100421775, LOC100422398, LOC100422399, LOC100422497, LOC100422528, LOC100505774, LOC100505942,
LOC100505985, LOC100506235, LOC100506474, LOC100507053, LOC100507250, LOC100507562, LOC100533653, LOC100533852, LOC100533997, LOC100652758, LOC100652967, LOC100996437, LOC100996660, LOC101060000, LOC101060164, LOC101926907, LOC101926964, LOC101927018, LOC101927089, LOC101927143, LOC101927259, LOC101927344, LOC101927377, LOC101927468, LOC101927495,
LOC101927572, LOC101927605, LOC101927609, LOC101927661, LOC101927687, LOC101927702, LOC101927708, LOC101927793, LOC101927822, LOC101927839, LOC101927847, LOC101927993, LOC101928008, LOC101928053, LOC101928087, LOC101928093, LOC101928295, LOC101928401, LOC101928450, LOC101928499, LOC101928525, LOC101928565, LOC101928596, LOC101928782, LOC101928796,
LOC101928844, LOC101928881, LOC101928893, LOC101928894, LOC101928924, LOC101928952, LOC101928965, LOC101928994, LOC101929268, LOC101929269, LOC101929270, LOC101929372, LOC101929408, LOC101929488, LOC101929494, LOC101929536, LOC101929566, LOC101929577, LOC101929609, LOC101929657, LOC101929662, LOC101929698, LOC101929718, LOC101930100, LOC102546299,
LOC102723324, LOC102723413, LOC102723536, LOC102723544, LOC102723670, LOC102723701, LOC102723708, LOC102723834, LOC102723878, LOC102723971, LOC102724023, LOC102724087, LOC102724135, LOC102724159, LOC102724178, LOC102724479, LOC102724551, LOC102724594, LOC102724768, LOC102724849, LOC102724877, LOC102724929, LOC105274304, LOC105369147, LOC105369167,
LOC105369187, LOC105369329, LOC105369515, LOC105369558, LOC105369728, LOC105369885, LOC105369908, LOC105370024, LOC105370047, LOC105370061, LOC105370103, LOC105370109, LOC105370409, LOC105370460, LOC105370473, LOC105370489, LOC105370532, LOC105370764, LOC105370777, LOC105370792, LOC105370921, LOC105370941, LOC105370947, LOC105370969, LOC105371062,
LOC105371079, LOC105371083, LOC105371090, LOC105371129, LOC105371200, LOC105371240, LOC105371430, LOC105371574, LOC105371597, LOC105371734, LOC105371757, LOC105371773, LOC105371789, LOC105371824, LOC105371899, LOC105372061, LOC105372165, LOC105372253, LOC105372295, LOC105372321, LOC105372424, LOC105372430, LOC105372435, LOC105372441, LOC105372480,
LOC105372524, LOC105372703, LOC105372705, LOC105372710, LOC105372725, LOC105372738, LOC105372988, LOC105373346, LOC105373352, LOC105373411, LOC105373418, LOC105373496, LOC105373888, LOC105373974, LOC105374041, LOC105374308, LOC105374645, LOC105374655, LOC105374780, LOC105374796, LOC105374971, LOC105375303, LOC105375341, LOC105375387, LOC105375610,
LOC105375638, LOC105375743, LOC105375747, LOC105375875, LOC105375903, LOC105375924, LOC105375992, LOC105376060, LOC105376292, LOC105376805, LOC105377134, LOC105377203, LOC105377329, LOC105377480, LOC105377858, LOC105378289, LOC105378482, LOC105379100, LOC105379178, LOC105379292, LOC105379301, LOC105379327, LOC107984010, LOC107984643, LOC107984851,
LOC107984948, LOC107984970, LOC107985020, LOC107985101, LOC107985126, LOC107985380, LOC107985432, LOC107985532, LOC107985535, LOC107985792, LOC107986163, LOC107986178, LOC107986277, LOC107986281, LOC107986453, LOC107986837, LOC107986951, LOC110467523, LOC112267969, LOC112268032, LOC112268136, LOC112268270, LOC112268411, LOC112268431, LOC115308161,
LOC117779438, LOC122394732, LOC122526780, LOC124900174, LOC124900184, LOC124900192, LOC124900193, LOC124900217, LOC124900241, LOC124900267, LOC124900270, LOC124900275, LOC124900291, LOC124900314, LOC124900316, LOC124900322, LOC124900323, LOC124900332, LOC124900339, LOC124900349, LOC124900361, LOC124900370, LOC124900372, LOC124900375, LOC124900380,
LOC124900399, LOC124900400, LOC124900406, LOC124900414, LOC124900430, LOC124900455, LOC124900469, LOC124900473, LOC124900476, LOC124900497, LOC124900520, LOC124900522, LOC124900530, LOC124900551, LOC124900557, LOC124900561, LOC124900562, LOC124900563, LOC124900637, LOC124900775, LOC124900792, LOC124900886, LOC124900892, LOC124900893, LOC124901196,
LOC124901355, LOC124901405, LOC124901409, LOC124901449, LOC124901582, LOC124901619, LOC124901990, LOC124902062, LOC124902081, LOC124902108, LOC124902280, LOC124902324, LOC124902453, LOC124902542, LOC124902571, LOC124902629, LOC124902723, LOC124902769, LOC124902824, LOC124902825, LOC124902847, LOC124902860, LOC124902888, LOC124902923, LOC124903031,
LOC124903037, LOC124903074, LOC124903372, LOC124903387, LOC124903398, LOC124903418, LOC124903523, LOC124903567, LOC124903587, LOC124903615, LOC124903629, LOC124903667, LOC124903670, LOC124903750, LOC124903852, LOC124903931, LOC124903956, LOC124904048, LOC124904072, LOC124904154, LOC124904242, LOC124904332, LOC124904411, LOC124904498, LOC124904522,
LOC124904535, LOC124904542, LOC124904544, LOC124904546, LOC124904553, LOC124904613, LOC124904631, LOC124904634, LOC124904642, LOC124904686, LOC124904687, LOC124904695, LOC124904701, LOC124904710, LOC124904721, LOC124904767, LOC124904769, LOC124904795, LOC124904890, LOC124904917, LOC124904963, LOC124904965, LOC124905013, LOC124905067, LOC124905068,
LOC124905069, LOC124905119, LOC124905176, LOC124905258, LOC124905349, LOC124906194, LOC124906209, LOC124906380, LOC124906382, LOC124906685, LOC124906712, LOC124906892, LOC124907725, LOC124907880, LOC124907890, LOC124908064, LOC124909376, LOC124909425, LOC127814295, LOC158434, LOC283683, LOC284788, LOC284798, LOC375196, LOC388282,
LOC389199, LOC389602, LOC390332, LOC391798, LOC392787, LOC400622, LOC400627, LOC442427, LOC442497, LOC613206, LOC642474, LOC644169, LOC644456, LOC645266, LOC645967, LOC646012, LOC729732, LOC730098, LOC730668, LOC93463, LOH12CR2, LONP1, LONP2, LONRF1, LONRF2,
LONRF3, LOX, LOXHD1, LOXL1, LOXL1-AS1, LOXL2, LOXL2-AS1, LOXL3, LOXL4, LPAR1, LPAR2, LPAR3, LPAR5, LPAR6, LPCAT1, LPCAT2, LPCAT3, LPCAT4, LPGAT1, LPGAT1-AS1, LPIN1, LPIN2, LPIN3, LPL, LPO,
LPP, LPP-AS2, LPXN, LRAT, LRATD1, LRATD2, LRBA, LRBA-AS1, LRCH1, LRCH3, LRCH4, LRFN2, LRFN3, LRFN4, LRFN5, LRG1, LRGUK, LRIF1, LRIG1, LRIG2, LRIG2-DT, LRIG3, LRIG3-DT, LRIT1, LRIT3,
LRMDA, LRP1, LRP10, LRP11, LRP12, LRP1B, LRP2, LRP2BP, LRP3, LRP4, LRP4-AS1, LRP5, LRP5L, LRP6, LRP8, LRPAP1, LRPPRC, LRR1, LRRC1, LRRC10, LRRC10B, LRRC14, LRRC14B, LRRC15, LRRC17,
LRRC20, LRRC23, LRRC24, LRRC27, LRRC28, LRRC3, LRRC3-DT, LRRC32, LRRC34, LRRC36, LRRC37A11P, LRRC37A3, LRRC37A5P, LRRC37A6P, LRRC37B, LRRC38, LRRC4, LRRC40, LRRC41, LRRC42, LRRC43, LRRC45, LRRC46, LRRC47, LRRC49,
LRRC4B, LRRC4C, LRRC51, LRRC52, LRRC52-AS1, LRRC56, LRRC57, LRRC58, LRRC59, LRRC61, LRRC63, LRRC69, LRRC7, LRRC71, LRRC74B, LRRC75A, LRRC75B, LRRC77P, LRRC78P, LRRC8A, LRRC8B, LRRC8C, LRRC8C-DT, LRRC8D, LRRC8E,
LRRC9, LRRCC1, LRRD1, LRRFIP1, LRRFIP2, LRRIQ1, LRRIQ3, LRRK1, LRRK2, LRRN1, LRRN2, LRRN3, LRRN4, LRRTM1, LRRTM3, LRRTM4, LRSAM1, LRTM2, LRWD1, LSAMP, LSG1, LSM1, LSM10, LSM11, LSM12,
LSM14A, LSM14B, LSM2, LSM4, LSM5, LSM6, LSM7, LSM8, LSMEM1, LSP1, LSP1P4, LSR, LSS, LST1, LTA4H, LTAP1, LTB4R, LTB4R2, LTBP1, LTBP2, LTBP3, LTBP4, LTBR, LTC4S, LTF,
LTK, LTN1, LTO1, LTV1, LUARIS, LUC7L, LUC7L2, LUC7L3, LUCAT1, LURAP1L, LURAP1L-AS1, LUZP1, LUZP2, LXN, LY6E, LY6G5C, LY6K, LY6S-AS1, LY75, LY75-CD302, LY86, LY9, LY96, LYAR, LYL1,
LYN, LYNX1, LYPD3, LYPD4, LYPD5, LYPD6, LYPD6B, LYPLA1, LYPLA2, LYPLAL1, LYPLAL1-DT, LYRM1, LYRM2, LYRM4, LYRM7, LYRM9, LYSET, LYSMD1, LYSMD2, LYSMD3, LYSMD4, LYST, LYVE1, LYZ, LYZL4,
LYZL6, LZIC, LZTFL1, LZTR1, LZTS1, LZTS2, LZTS3, M1AP, M6PR, MAB21L3, MAB21L4, MACC1, MACC1-AS1, MACC1-OT1, MACF1, MACIR, MACO1, MACROD1, MACROD2, MACROD2-AS1, MACROD2-IT1, MACROH2A1, MACROH2A2, MAD1L1, MAD2L1,
MAD2L1BP, MAD2L2, MADCAM1, MADD, MAEA, MAEL, MAF, MAF1, MAFA, MAFB, MAFF, MAFG, MAFG-AS1, MAFK, MAFTRR, MAG, MAGEA1, MAGEA10, MAGEA12, MAGEA8, MAGEB1, MAGEB2, MAGED1, MAGED2, MAGEE1,
MAGEF1, MAGEH1, MAGI1, MAGI1-IT1, MAGI2, MAGI2-AS3, MAGI3, MAGIX, MAGOH, MAGOH-DT, MAGOHB, MAGT1, MAHAC, MAIP1, MAJIN, MAK, MAK16, MAL2, MALAT1, MALL, MALRD1, MALSU1, MALT1, MALT1-AS1, MAMDC2,
MAMDC2-AS1, MAMDC4, MAML1, MAML2, MAML3, MAMLD1, MAMSTR, MAN1A1, MAN1A2, MAN1B1, MAN1B1-DT, MAN1C1, MAN2A1, MAN2A2, MAN2B1, MAN2B2, MAN2C1, MANBA, MANBAL, MANCR, MANEA, MANEA-DT, MANEAL, MANF, MANSC1,
MAOA, MAOB, MAP1A, MAP1B, MAP1LC3A, MAP1LC3B, MAP1LC3B2, MAP1S, MAP2, MAP2K1, MAP2K2, MAP2K3, MAP2K4, MAP2K4P1, MAP2K5, MAP2K5-DT, MAP2K6, MAP2K7, MAP3K1, MAP3K10, MAP3K11, MAP3K12, MAP3K13, MAP3K14, MAP3K15,
MAP3K19, MAP3K2, MAP3K2-DT, MAP3K20, MAP3K21, MAP3K3, MAP3K4, MAP3K4-AS1, MAP3K5, MAP3K6, MAP3K7, MAP3K7CL, MAP3K8, MAP3K9, MAP3K9-DT, MAP4, MAP4K1, MAP4K2, MAP4K3, MAP4K3-DT, MAP4K4, MAP4K5, MAP6D1, MAP7, MAP7-AS1,
MAP7D1, MAP7D2, MAP7D3, MAP9, MAPDA, MAPK1, MAPK10, MAPK10-AS1, MAPK11, MAPK12, MAPK13, MAPK14, MAPK15, MAPK1IP1L, MAPK3, MAPK4, MAPK6, MAPK6-DT, MAPK7, MAPK8, MAPK8IP1, MAPK8IP2, MAPK8IP3, MAPK8IP3-AS1, MAPK9,
MAPK9-DT, MAPKAP1, MAPKAPK2, MAPKAPK3, MAPKAPK5, MAPKAPK5-AS1, MAPKAPK5P1, MAPKBP1, MAPRE1, MAPRE2, MAPRE3, MAPRE3-AS1, MAPT, MAPT-IT1, MARCHF1, MARCHF10, MARCHF10-AS1, MARCHF11, MARCHF2, MARCHF3, MARCHF4, MARCHF5, MARCHF6, MARCHF6-DT, MARCHF7,
MARCHF8, MARCHF9, MARCKS, MARCKSL1, MARCO, MARCOL, MARF1, MARK1, MARK2, MARK3, MARK4, MARS1, MARS2, MARVELD1, MARVELD2, MARVELD3, MASCRNA, MASP1, MASP2, MAST1, MAST2, MAST3, MAST4, MASTL, MAT1A,
MAT2A, MAT2B, MATCAP1, MATCAP2, MATK, MATN1, MATN1-AS1, MATN2, MATN3, MATR3, MAU2, MAVS, MAX, MAX-AS1, MAZ, MB, MB21D2, MBD1, MBD2, MBD3, MBD3L1, MBD4, MBD5, MBD6, MBIP,
MBL1P, MBL2, MBLAC1, MBLAC2, MBNL1, MBNL1-AS1, MBNL2, MBNL3, MBOAT1, MBOAT2, MBOAT7, MBP, MBTD1, MBTPS1, MBTPS2, MC3R, MC5R, MCAM, MCAT, MCC, MCCC1, MCCC2, MCCD1, MCEE, MCEMP1,
MCF2L, MCF2L2, MCF2L2P1, MCFD2, MCHR1, MCIDAS, MCL1, MCM10, MCM2, MCM3, MCM3AP, MCM3AP-AS1, MCM4, MCM5, MCM6, MCM7, MCM8, MCM8-AS1, MCM9, MCMBP, MCMDC2, MCOLN1, MCOLN2, MCOLN3, MCPH1,
MCPH1-DT, MCRIP1, MCRIP2, MCRS1, MCTP1, MCTP2, MCTS1, MCTS2, MCU, MCUB, MCUR1, MDC1, MDFIC, MDGA1, MDGA2, MDH1, MDH1B, MDH2, MDK, MDM2, MDM4, MDN1, MDP1, MDS2, ME1,
ME2, ME3, MEA1, MEAF6, MEAK7, MECOM, MECP2, MECR, MED1, MED10, MED11, MED12, MED12L, MED13, MED13L, MED14, MED15, MED15P9, MED16, MED17, MED18, MED19, MED20, MED21, MED22,
MED23, MED24, MED25, MED26, MED27, MED28, MED28-DT, MED29, MED30, MED31, MED4, MED6, MED7, MED8, MED9, MEF2A, MEF2C, MEF2C-AS1, MEF2C-AS2, MEF2D, MEG3, MEGF10, MEGF11, MEGF6, MEGF8,
MEGF9, MEI1, MEIG1, MEIOB, MEIOC, MEIS1, MEIS2, MEIS3, MELK, MELTF, MELTF-AS1, MEMO1, MEMO1P4, MEN1, MEP1A, MEPCE, MEPE, MERTK, MESD, MESP1, MEST, MESTIT1, MET, METAP1, METAP1D,
METAP2, Metazoa_SRP, METRN, METRNL, METTL1, METTL13, METTL14, METTL14-DT, METTL15, METTL16, METTL17, METTL18, METTL21A, METTL22, METTL23, METTL24, METTL25, METTL25B, METTL26, METTL27, METTL2A, METTL2B, METTL3, METTL4, METTL5,
METTL6, METTL8, METTL9, MEX3A, MEX3B, MEX3C, MEX3D, MFAP1, MFAP3, MFAP4, MFF, MFF-DT, MFGE8, MFHAS1, MFN1, MFN2, MFNG, MFRP, MFSD1, MFSD11, MFSD12, MFSD2A, MFSD2B, MFSD6, MFSD6L,
MFSD8, MGA, MGAM, MGARP, MGAT1, MGAT2, MGAT4A, MGAT4B, MGAT4C, MGAT4D, MGAT5, MGAT5B, MGC12916, MGC16275, MGLL, MGME1, MGMT, MGP, MGRN1, MGST1, MGST2, MGST3, MHENCR, MIA2, MIA2-AS1,
MIA3, MIAT, MIATNB, MIB1, MIB2, MICA, MICAL1, MICAL2, MICAL3, MICALL1, MICALL2, MICB, MICF, MICOS10, MICOS10-DT, MICOS13, MICU1, MICU2, MICU3, MID1, MID1IP1, MID2, MIDEAS, MIDEAS-AS1, MIDN,
MIEF1, MIEF2, MIEN1, MIER1, MIER2, MIER3, MIF, MIF4GD, MIF4GD-DT, MIGA1, MIGA2, MIIP, MILIP, MIMS1, MIMS2, MIMT1, MINAR1, MINCR, MINDY1, MINDY2, MINDY2-DT, MINDY3, MINDY4, MINK1, MINPP1,
MIOS, MIP, MIPEP, MIPEPP3, MIPOL1, MIR1-1HG, MIR100HG, MIR101-2, MIR106B, MIR1179, MIR1193, MIR1197, MIR1208, MIR1224, MIR1225, MIR1226, MIR1227, MIR1237, MIR124-1HG, MIR124-2HG, MIR124-3, MIR1243, MIR1244-3, MIR1245B, MIR1250,
MIR1258, MIR1269A, MIR1269B, MIR1273C, MIR1276, MIR1284, MIR1289-1, MIR129-2, MIR1293, MIR1295B, MIR1301, MIR1302-3, MIR1302-4, MIR1302-5, MIR130AHG, MIR132, MIR1322, MIR1343, MIR135A2, MIR137HG, MIR138-1, MIR141, MIR142HG, MIR145, MIR1470,
MIR148A, MIR148B, MIR150, MIR152, MIR153-1, MIR1538, MIR155HG, MIR17HG, MIR181A2HG, MIR181C, MIR181D, MIR1827, MIR190B, MIR191, MIR1915, MIR1915HG, MIR193A, MIR193B, MIR193BHG, MIR194-1, MIR194-2HG, MIR1972-1, MIR199B, MIR200B, MIR200C,
MIR200CHG, MIR203A, MIR205HG, MIR206, MIR208B, MIR210, MIR210HG, MIR211, MIR2113HG, MIR2115, MIR2116, MIR212, MIR216B, MIR219A2HG, MIR219B, MIR221, MIR223HG, MIR22HG, MIR23A, MIR23B, MIR25, MIR27A, MIR27B, MIR2909, MIR300,
MIR301B, MIR3065, MIR3074, MIR30A, MIR30C1, MIR3119-1, MIR3119-2, MIR3122, MIR3124, MIR3131, MIR3142HG, MIR3143, MIR3146, MIR3150A, MIR3150BHG, MIR3154, MIR3155A, MIR3164, MIR3173, MIR3176, MIR3178, MIR3180-4, MIR3180-5, MIR3181, MIR3185,
MIR3187, MIR3188, MIR3189, MIR3190, MIR3193, MIR3195, MIR3196, MIR3199-1, MIR3199-2, MIR31HG, MIR3200, MIR3202-2, MIR320A, MIR323A, MIR324, MIR325HG, MIR326, MIR337, MIR345, MIR34AHG, MIR34B, MIR34C, MIR3609, MIR361, MIR3613,
MIR3619, MIR3621, MIR3622B, MIR3646, MIR3649, MIR3657, MIR3659HG, MIR365A, MIR3661, MIR3662, MIR3663, MIR3665, MIR3667HG, MIR3675, MIR3677, MIR3678, MIR3681HG, MIR3682, MIR3684, MIR370, MIR372, MIR373, MIR375, MIR378A, MIR378D1,
MIR378D2HG, MIR380, MIR383, MIR3909, MIR3912, MIR3913-1, MIR3926-1, MIR3926-2, MIR3928, MIR3929, MIR3936HG, MIR3939, MIR3945, MIR3945HG, MIR3973, MIR3976HG, MIR3978, MIR425, MIR4251, MIR4252, MIR4256, MIR4258, MIR4259, MIR4268, MIR4269,
MIR4276, MIR4279, MIR4281, MIR4288, MIR429, MIR4293, MIR4300HG, MIR4302, MIR4303, MIR4307HG, MIR4309, MIR4312, MIR4317, MIR4323, MIR433, MIR4421, MIR4422HG, MIR4425, MIR4428, MIR4434, MIR4435-2HG, MIR4437, MIR4440, MIR4444-2, MIR4446,
MIR4448, MIR4449, MIR4452, MIR4453HG, MIR4456, MIR4458HG, MIR4466, MIR4470, MIR4471, MIR4473, MIR4477A, MIR4479, MIR4482, MIR4487, MIR4488, MIR4492, MIR4493, MIR4497, MIR449C, MIR4500HG, MIR4505, MIR4512, MIR4513, MIR4514, MIR4515,
MIR4519, MIR4520-2, MIR4521, MIR4522, MIR4525, MIR4526, MIR4530, MIR4536-1, MIR4537, MIR454, MIR4634, MIR4638, MIR4643, MIR4645, MIR4646, MIR4654, MIR4661, MIR4664, MIR4665, MIR4669, MIR4670, MIR4672, MIR4673, MIR4674, MIR4686,
MIR4692, MIR4697HG, MIR4710, MIR4715, MIR4716, MIR4717, MIR4726, MIR4727, MIR4729, MIR4730, MIR4733, MIR4733HG, MIR4734, MIR4736, MIR4737, MIR4740, MIR4754, MIR4757, MIR4767, MIR4772, MIR4774, MIR4787, MIR4789, MIR4790, MIR4795,
MIR4802, MIR483, MIR485, MIR487B, MIR489, MIR4999, MIR5003, MIR5087, MIR5089, MIR5091, MIR5093, MIR511, MIR5188, MIR5189, MIR518B, MIR5191, MIR5194, MIR5195, MIR519A1, MIR539, MIR548AG1, MIR548AL, MIR548AQ, MIR548AU, MIR548AW,
MIR548AY, MIR548C, MIR548F2, MIR548H2, MIR548X2, MIR548Y, MIR551A, MIR5588, MIR559, MIR563, MIR567, MIR5684, MIR5689HG, MIR5692A1, MIR5694, MIR5695, MIR5696, MIR5699, MIR5700, MIR5704, MIR5707, MIR5708, MIR5739, MIR574, MIR5787,
MIR584, MIR587, MIR589, MIR592, MIR593, MIR596, MIR598, MIR6068, MIR6070, MIR6076, MIR6080, MIR6081, MIR6083, MIR6089, MIR6090, MIR6124, MIR615, MIR616, MIR618, MIR620, MIR623, MIR625, MIR626, MIR629, MIR638,
MIR641, MIR642A, MIR6504, MIR6505, MIR6508, MIR6509, MIR651, MIR655, MIR657, MIR659, MIR663B, MIR668, MIR670HG, MIR6715A, MIR6715B, MIR6726, MIR6728, MIR6730, MIR6731, MIR6737, MIR6745, MIR6753, MIR6763, MIR6768, MIR6769B,
MIR6771, MIR6772, MIR6775, MIR6776, MIR6781, MIR6784, MIR6786, MIR6790, MIR6799, MIR6803, MIR6811, MIR6815, MIR6821, MIR6832, MIR6853, MIR6854, MIR6860, MIR6879, MIR6892, MIR7-3, MIR7-3HG, MIR7111, MIR7152, MIR7153, MIR7155,
MIR7157, MIR7159, MIR7160, MIR744, MIR758, MIR759, MIR760, MIR762, MIR762HG, MIR767, MIR770, MIR7845, MIR7849, MIR7850, MIR7854, MIR7973-1, MIR7974, MIR7977, MIR8059, MIR8074, MIR8075, MIR885, MIR9-1HG, MIR9-3HG, MIR924HG,
MIR93, MIR933, MIR942, MIR9500, MIR99AHG, MIRLET7D, MIRLET7I, MIRLET7IHG, MIS12, MIS18A, MIS18BP1, MISFA, MISO1, MISP, MISP3, MITD1, MITF, MIX23, MIXL1, MKI67, MKKS, MKLN1, MKLN1-AS, MKNK1, MKNK2,
MKRN1, MKRN2, MKRN2OS, MKRN3, MKS1, MKX, MLC1, MLEC, MLF1, MLF1-DT, MLF2, MLH1, MLH3, MLKL, MLLT1, MLLT10, MLLT11, MLLT3, MLLT6, MLNR, MLPH, MLST8, MLX, MLXIP, MLXIPL,
MLYCD, MMAB, MMACHC, MMADHC, MMADHC-DT, MMD, MME, MMEL1, MMEL1-AS1, MMGT1, MMP11, MMP13, MMP14, MMP15, MMP16, MMP17, MMP2, MMP20, MMP23B, MMP24OS, MMP25, MMP26, MMP7, MMRN1, MMRN2,
MMS19, MMS22L, MMUT, MN1, MNAT1, MND1, MNDA, MNMIP1, MNS1, MNT, MNX1, MOAP1, MOB1A, MOB1B, MOB3A, MOB3B, MOB3C, MOB4, MOCOS, MOCS1, MOCS2, MOCS2-DT, MOCS3, MOGAT1, MOGAT2,
MOGAT3, MOGS, MOK, MON1A, MON1B, MON2, MON2-AS1, MORC1, MORC2, MORC2-AS1, MORC3, MORC4, MORF4L1, MORF4L2, MORN1, MORN2, MORN3, MORN4, MORN5, MOSMO, MOSPD1, MOSPD2, MOSPD3, MOV10, MOV10L1,
MOXD1, MPC1, MPC2, MPDU1, MPDU1-AS1, MPDZ, MPG, MPHOSPH10, MPHOSPH10P1, MPHOSPH6, MPHOSPH8, MPHOSPH9, MPI, MPIG6B, MPL, MPLKIP, MPND, MPO, MPP1, MPP2, MPP3, MPP7, MPPE1, MPPED2, MPRIP,
MPST, MPV17, MPV17L, MPV17L2, MPZ, MPZL1, MPZL2, MPZL3, MR1, MRAP2, MRAS, MRC2, MRE11, MREG, MRFAP1, MRFAP1L1, MRFAP1L2, MRGBP, MRGPRF, MRGPRF-AS1, MRGPRG-AS1, MRGPRX7P, MRI1, MRLN, MRM1,
MRM2, MRM3, MRNIP, MRNIP-DT, MRO, MROCKI, MROH1, MROH3P, MROH5, MROH6, MROH7, MROH8, MROH9, MRPL1, MRPL10, MRPL11, MRPL12, MRPL13, MRPL14, MRPL15, MRPL16, MRPL17, MRPL18, MRPL19, MRPL2,
MRPL20, MRPL20-AS1, MRPL21, MRPL22, MRPL24, MRPL27, MRPL28, MRPL3, MRPL30, MRPL32, MRPL33, MRPL34, MRPL35, MRPL36, MRPL37, MRPL38, MRPL39, MRPL4, MRPL40, MRPL41, MRPL42, MRPL43, MRPL44, MRPL45, MRPL46,
MRPL47, MRPL48, MRPL49, MRPL50, MRPL51, MRPL52, MRPL53, MRPL54, MRPL55, MRPL57, MRPL58, MRPL9, MRPS10, MRPS11, MRPS12, MRPS14, MRPS15, MRPS15P1, MRPS16, MRPS17, MRPS18A, MRPS18B, MRPS18C, MRPS2, MRPS21,
MRPS22, MRPS23, MRPS24, MRPS25, MRPS26, MRPS27, MRPS28, MRPS30, MRPS30-DT, MRPS31, MRPS31P5, MRPS33, MRPS34, MRPS35, MRPS5, MRPS6, MRPS7, MRPS9, MRPS9-AS2, MRRF, MRS2, MRTFA, MRTFB, MRTO4, MS4A13,
MS4A14, MS4A15, MS4A18, MS4A6A, MS4A6E, MS4A7, MS4A8, MSANTD2, MSANTD2-AS1, MSANTD3, MSANTD4, MSC, MSC-AS1, MSH2, MSH2-OT1, MSH3, MSH4, MSH5, MSH5-SAPCD1, MSH6, MSI1, MSI2, MSI2-AS1, MSL1, MSL2,
MSL3, MSL3P1, MSLN, MSLNL, MSMB, MSMO1, MSMP, MSN, MSRA, MSRB1, MSRB2, MSRB3, MST1, MST1L, MST1R, MSTO1, MSX1, MSX2, MT-ATP6, MT-ATP8, MT-CO1, MT-CO2, MT-CO3, MT-CYB, MT-ND1,
MT-ND2, MT-ND3, MT-ND4, MT-ND4L, MT-ND5, MT-ND6, MT-RNR1, MT-RNR2, MT-TA, MT-TC, MT-TD, MT-TE, MT-TF, MT-TG, MT-TH, MT-TI, MT-TK, MT-TL1, MT-TL2, MT-TM, MT-TN, MT-TP, MT-TQ, MT-TR, MT-TS1,
MT-TS2, MT-TT, MT-TV, MT-TW, MT-TY, MT1A, MT1E, MT1F, MT1G, MT1M, MT1P3, MT1X, MT2A, MT3, MTA1, MTA1-DT, MTA2, MTA3, MTAP, MTARC1, MTARC2, MTATP6P3, MTBP, MTCH1, MTCH2,
MTCL1, MTCL2, MTCL3, MTCO1P3, MTCO1P48, MTCO3P12, MTCO3P38, MTCO3P45, MTCO3P47, MTCP1, MTCYBP11, MTCYBP4, MTCYBP40, MTDH, MTDHP2, MTERF1, MTERF2, MTERF3, MTERF4, MTF1, MTF2, MTFMT, MTFP1, MTFR1, MTFR1L,
MTFR2, MTG1, MTG2, MTHFD1, MTHFD1L, MTHFD2, MTHFD2L, MTHFD2P1, MTHFR, MTHFS, MTHFSD, MTIF2, MTIF3, MTLN, MTM1, MTMR1, MTMR10, MTMR11, MTMR12, MTMR14, MTMR2, MTMR3, MTMR4, MTMR7, MTMR8,
MTMR9, MTMR9LP, MTNAP1, MTNAP1P1, MTND1P18, MTND1P25, MTND1P9, MTND2P21, MTND2P32, MTND3P19, MTND3P24, MTND4LP31, MTND4LP5, MTND4P28, MTND4P35, MTND5P11, MTND5P20, MTND5P24, MTND5P30, MTND6P11, MTND6P18, MTND6P7, MTNR1A, MTNR1B, MTO1,
MTOR, MTPAP, MTPN, MTR, MTRES1, MTREX, MTRF1, MTRF1L, MTRFR, MTRR, MTSS1, MTSS2, MTTP, MTURN, MTUS1, MTUS1-DT, MTUS2, MTX1, MTX2, MTX3, MUC1, MUC12-AS1, MUC13, MUC15, MUC16,
MUC17, MUC19, MUC20, MUC3A, MUC5B, MUC6, MUCL1, MUCL3, MUL1, MUS81, MUTYH, MVB12A, MVB12B, MVD, MVK, MVP, MX1, MX2, MXD1, MXD3, MXD4, MXI1, MXRA7, MXRA8, MYADM,
MYADML, MYB, MYBBP1A, MYBL1, MYBL2, MYBPC1, MYBPC2, MYBPHL, MYC, MYCBP, MYCBP2, MYCBP2-AS1, MYCBPAP, MYCL, MYCN, MYCNOS, MYCT1, MYD88, MYDGF, MYEF2, MYEOV, MYF5, MYG1, MYG1-AS1, MYH10,
MYH11, MYH14, MYH2, MYH7, MYH7B, MYH9, MYH9-DT, MYHAS, MYL11, MYL12-AS1, MYL12A, MYL12B, MYL4, MYL5, MYL6, MYL6B, MYL6B-AS1, MYLIP, MYLK, MYLK2, MYLK3, MYNN, MYO10, MYO15A, MYO15B,
MYO18A, MYO18B, MYO19, MYO1A, MYO1B, MYO1B-AS1, MYO1C, MYO1D, MYO1E, MYO1F, MYO1G, MYO3A, MYO3B, MYO3B-AS1, MYO5A, MYO5B, MYO5C, MYO6, MYO7A, MYO7B, MYO9A, MYO9A-AS1, MYO9B, MYOC, MYOCD,
MYOF, MYOM1, MYOM2, MYOM3, MYORG, MYOT, MYPOP, MYRF, MYRFL, MYRIP, MYSM1, MYT1, MYT1L, MYZAP, MZB1, MZF1, MZT1, MZT2A, MZT2B, N4BP1, N4BP2, N4BP2L1, N4BP2L2, N4BP3, NAA10,
NAA15, NAA16, NAA20, NAA25, NAA30, NAA35, NAA38, NAA40, NAA50, NAA60, NAA80, NAAA, NAALAD2, NAALADL1, NAALADL2, NAB1, NAB2, NABP1, NABP2, NACA, NACA2, NACA4P, NACAD, NACC1, NACC2,
NADK, NADK2, NADSYN1, NAE1, NAF1, NAGA, NAGK, NAGLU, NAGPA, NAGPA-AS1, NAGS, NAIF1, NAIP, NALCN, NALF1, NALF2, NALT1, NAMPT, NAMPT-AS1, NANOS1, NANOS3, NANP, NANS, NAP1L1, NAP1L2
